Organism: Mus musculus
Source: Enrichr library MGI Mammalian Phenotype Level 4 2024
Set type: genes associated with a phenotype
Resource: http://www.informatics.jax.org/

Genes (9):
- Rbm24 (RNA binding motif protein 24)
- Ccn1 (cellular communication network factor 1)
- Tll1 (tolloid-like)
- Rxra (retinoid X receptor alpha)
- Pitx2 (paired-like homeodomain transcription factor 2)
- Myh10 (myosin, heavy polypeptide 10, non-muscle)
- Nrg1 (neuregulin 1)
- Pkd1 (polycystin 1, transient receptor potential channel interacting)
- Tgfb2 (transforming growth factor, beta 2)

Gene set: Failure Of Atrioventricular Cushion Closure MP:0000299
